# Nem1-Spo7 phosphatase complex (GO:0071595)

Organism: Homo sapiens
Source: miEAA, GO Annotations indirect mature

microRNAs (116):
hsa-miR-5011-3p, hsa-miR-6889-5p, hsa-miR-101-3p, hsa-miR-17-5p, hsa-miR-25-3p, hsa-miR-6883-5p, hsa-miR-144-3p, hsa-miR-6738-5p, hsa-miR-4725-5p, hsa-miR-548g-5p, hsa-miR-30c-2-3p, hsa-miR-3143, hsa-miR-6825-5p, hsa-miR-34b-5p, hsa-miR-608, hsa-miR-7106-5p, hsa-miR-30b-3p, hsa-miR-122-5p, hsa-miR-128-2-5p, hsa-miR-4688, hsa-miR-3934-5p, hsa-miR-6785-5p, hsa-miR-3689a-3p, hsa-miR-4311, hsa-miR-4685-5p,
hsa-miR-6782-5p, hsa-miR-6752-3p, hsa-miR-887-5p, hsa-miR-1244, hsa-miR-3689c, hsa-miR-128-1-5p, hsa-miR-548aw, hsa-miR-6784-3p, hsa-miR-26b-5p, hsa-miR-4514, hsa-miR-4644, hsa-miR-1226-3p, hsa-miR-4632-5p, hsa-miR-5700, hsa-miR-215-5p, hsa-miR-518a-5p, hsa-miR-2682-5p, hsa-miR-1229-3p, hsa-miR-8064, hsa-miR-543, hsa-miR-4645-5p, hsa-miR-548aj-5p, hsa-miR-125a-3p, hsa-miR-450b-5p, hsa-miR-6879-5p,
hsa-miR-6787-5p, hsa-miR-199a-3p, hsa-miR-1-3p, hsa-miR-199b-3p, hsa-miR-3148, hsa-miR-744-5p, hsa-miR-7843-5p, hsa-miR-4692, hsa-miR-4436b-3p, hsa-miR-510-5p, hsa-miR-216b-3p, hsa-miR-5194, hsa-miR-423-5p, hsa-miR-6788-5p, hsa-miR-299-5p, hsa-miR-92b-3p, hsa-let-7f-5p, hsa-miR-651-3p, hsa-miR-32-5p, hsa-miR-1468-3p, hsa-miR-764, hsa-miR-527, hsa-miR-4699-3p, hsa-miR-30c-1-3p, hsa-miR-3195,
hsa-miR-1256, hsa-miR-149-3p, hsa-miR-548f-5p, hsa-miR-3689b-3p, hsa-miR-578, hsa-miR-3655, hsa-miR-6743-5p, hsa-miR-663a, hsa-miR-6780a-5p, hsa-miR-6856-5p, hsa-miR-449c-5p, hsa-miR-1908-5p, hsa-miR-6778-5p, hsa-miR-4651, hsa-miR-4642, hsa-miR-4673, hsa-miR-1273h-5p, hsa-miR-6756-5p, hsa-miR-6735-5p, hsa-miR-6777-5p, hsa-miR-92a-3p, hsa-miR-6766-5p, hsa-miR-363-3p, hsa-miR-323a-3p, hsa-miR-6837-5p,
hsa-miR-548x-5p, hsa-miR-582-5p, hsa-miR-302c-5p, hsa-miR-3129-5p, hsa-miR-486-3p, hsa-miR-1910-5p, hsa-miR-1233-5p, hsa-miR-6779-5p, hsa-miR-6758-5p, hsa-miR-6799-5p, hsa-miR-367-3p, hsa-miR-1914-3p, hsa-miR-6730-5p, hsa-miR-192-5p, hsa-miR-3184-5p, hsa-miR-4728-5p
